Disease: dystonia 33
Species: Caenorhabditis elegans
Database: Alliance of Genome Resources disease annotations
Description: A dystonia characterized by a neurologic disorder with onset of focal or generalized dystonia in the first decades of life (from early childhood to adolescence) that has material basis in heterozygous mutation in the EIF2AK2 gene on chromosome 2p22.
Identifier: DOID:0060940
Synonyms: DYT33
Parent terms: is a autosomal dominant disease; is a autosomal recessive disease; is a dystonia
Evidence codes: IEA electronic annotation

Associated genes (1):
- Y38E10A.8 (Protein kinase domain-containing protein): implicated via orthology, IEA based on EIF2AK2 (Hsa)
